Organism: Homo sapiens
Source: miEAA, NPInter mature

microRNAs (46):
hsa-miR-1207-3p, hsa-miR-1298-5p, hsa-miR-1307-3p, hsa-miR-137-3p, hsa-miR-142-3p, hsa-miR-146a-3p, hsa-miR-153-3p, hsa-miR-154-3p, hsa-miR-1913, hsa-miR-193b-3p, hsa-miR-19a-3p, hsa-miR-19b-1-5p, hsa-miR-19b-2-5p, hsa-miR-2052, hsa-miR-2110, hsa-miR-216a-3p, hsa-miR-216b-5p, hsa-miR-25-3p, hsa-miR-27a-3p, hsa-miR-27b-3p, hsa-miR-3152-3p, hsa-miR-3179, hsa-miR-32-3p, hsa-miR-3202, hsa-miR-324-3p,
hsa-miR-340-3p, hsa-miR-363-3p, hsa-miR-367-3p, hsa-miR-4271, hsa-miR-4307, hsa-miR-4314, hsa-miR-448, hsa-miR-450b-3p, hsa-miR-491-3p, hsa-miR-493-3p, hsa-miR-505-3p, hsa-miR-507, hsa-miR-539-5p, hsa-miR-557, hsa-miR-5590-3p, hsa-miR-574-3p, hsa-miR-615-3p, hsa-miR-637, hsa-miR-765, hsa-miR-92a-1-5p, hsa-miR-92b-3p

microRNA set: CIC
